anomalous pulmonary venous connection
Mus musculus, Mouse Genome Informatics, Mammalian Phenotype annotations of single-gene genotypes

abnormal development and attachment of the four pulmonary veins that normally attach to the left atrium of the heart, resulting in either partial or complete anomalous drainage back into the systemic venous circulation via an anomalous connection to the right atrium, the superior or inferior vena cava, the innominate vein, the coronary sinus or the left subclavian artery

Identifier: MP:0010440
Synonyms: abnormal lung vein connection; abnormal pulmonary vein connection; APVC
Parent terms: is a abnormal heart and great vessel attachment
Child terms with annotated genes: total anomalous pulmonary venous connection (7)

Genes whose perturbation gives this phenotype (13):
- B9d2 (B9 protein domain 2): B9d2<tm1a(EUCOMM)Wtsi>/B9d2<tm1a(EUCOMM)Wtsi>
- Pdzk1 (PDZ domain containing 1): Pdzk1<tm2b(EUCOMM)Wtsi>/Pdzk1<tm2b(EUCOMM)Wtsi>
- Chtop (chromatin target of PRMT1): Chtop<tm1a(EUCOMM)Wtsi>/Chtop<tm1a(EUCOMM)Wtsi>
- Megf8 (multiple EGF-like-domains 8): Megf8<hlb611>/Megf8<hlb611> PMID:19218456; Megf8<hlb611>/Megf8<hlb611> PMID:18043505
- Ift88 (intraflagellar transport 88): Ift88<cbbs>/Ift88<cbbs> PMID:19036983
- Cfap53 (cilia and flagella associated protein 53): Cfap53<em1(IMPC)Wtsi>/Cfap53<em1(IMPC)Wtsi>
- Slc20a2 (solute carrier family 20, member 2): Slc20a2<tm1a(EUCOMM)Wtsi>/Slc20a2<tm1a(EUCOMM)Wtsi>
- Rpgrip1l (Rpgrip1-like): Rpgrip1l<tm1a(EUCOMM)Wtsi>/Rpgrip1l<tm1a(EUCOMM)Wtsi>
- Pdgfra (platelet derived growth factor receptor, alpha polypeptide): Pdgfra<tm2Sor>/Pdgfra<tm2Sor> PMID:20071345
- Anks6 (ankyrin repeat and sterile alpha motif domain containing 6): Anks6<tm1b(KOMP)Wtsi>/Anks6<tm1b(KOMP)Wtsi>
- Dnah5 (dynein, axonemal, heavy chain 5): Dnah5<b2b2395Clo>/Dnah5<b2b2395Clo>
- Pitx2 (paired-like homeodomain transcription factor 2): Pitx2<tm1Jfm>/Pitx2<tm1Jfm> PMID:11493526; Pitx2<tm3.1Jfm>/Pitx2<tm3.1Jfm> PMID:12397115
- Ntf3 (neurotrophin 3): Ntf3<tm1Par>/Ntf3<+> PMID:8841198

Further genes annotated to more specific terms (5):
b2b2821Clo, b2b2736Clo, b2b2696.1Clo, Cfc1, b2b2696Clo
